Term: opiate dependence
Species: Homo sapiens
Database: DISEASES (Jensen lab), knowledge channel; confidence from 1 to 5
Description: A drug dependence that involves the continued use of opiate drugs despite despite problems related to use of the substance.
Identifier: DOID:2559
Synonyms: Disorder, Opioid-Related; Narcotic Abuse; Narcotic Abuses; Narcotic Addiction; Narcotic Dependence; ODS1
Parent terms: is a Narcotic-Related Disorders; is a drug dependence

Genes annotated directly: confidence 5, MedlinePlus (19):
CYP2B6, PDYN, GABRG1, PNOC, HTR1B, OPRM1, ABCB1, DRD3, CSNK1E, DRD4, AVPR1A, GRIN2A, COMT, GAL, GAD1, FKBP5, BDNF, OPRD1, DRD2
